Relations of Homo sapiens COQ9 in curated interaction databases, through Pathway Commons

COQ9 interacts with ABCB7 (BioGRID) [PMID 27499296]; ABCD3 (BioGRID) [PMID 27499296]; ACAA1 (BioGRID) [PMID 27499296]; ACACA (BioGRID) [PMID 27499296]; ACADVL (BioGRID) [PMID 27499296]; ACSF2 (IntAct/BioGRID) [PMID 32296183]; ACSL1 (BioGRID) [PMID 27499296]; ACSL4 (BioGRID) [PMID 27499296]; ACSL5 (BioGRID) [PMID 27499296]; ACTL6B (IntAct/HPRD) [PMID 16169070]; ADIPOQ (IntAct/BioGRID) [PMID 32296183]; AFG3L2 (BioGRID) [PMID 27499296]; AGK (BioGRID) [PMID 27499296]; ALDH18A1 (IntAct/BioGRID) [PMID 32296183]; ANO8 (IntAct/HPRD) [PMID 16169070]; ARMC10 (BioGRID) [PMID 27499296]; ATAD1 (BioGRID) [PMID 27499296]; ATAD3A (BioGRID) [PMID 27499296]; ATP5F1C (BioGRID) [PMID 27499296]; ATP5F1E (BioGRID) [PMID 27499296]; ATP5ME (BioGRID) [PMID 27499296]; ATP5MK (BioGRID) [PMID 27499296]; ATP5PB (BioGRID) [PMID 27499296]; ATP5PD (BioGRID) [PMID 27499296]; ATP5PF (BioGRID) [PMID 27499296].
COQ9 interacts with ATP5PO (BioGRID) [PMID 27499296]; BAX (BioGRID) [PMID 27499296]; BCS1L (BioGRID) [PMID 27499296]; BDH1 (BioGRID) [PMID 27499296]; BMP10 (IntAct/BioGRID) [PMID 32296183]; C15orf48 (BioGRID) [PMID 27499296]; C1QBP (BioGRID) [PMID 27499296]; CCDC51 (BioGRID) [PMID 27499296]; CCL4L1 (IntAct/BioGRID) [PMID 32296183]; CCL4L2 (IntAct/BioGRID) [PMID 32296183]; CHCHD2 (BioGRID) [PMID 27499296]; CHDH (BioGRID) [PMID 27499296]; CISD1 (BioGRID) [PMID 27499296]; CISD2 (BioGRID) [PMID 27499296]; CLNK (IntAct/BioGRID) [PMID 25814554]; CLPB (BioGRID) [PMID 27499296]; CLPX (BioGRID) [PMID 27499296]; CMC2 (BioGRID) [PMID 27499296]; COA3 (BioGRID) [PMID 27499296]; COMT (BioGRID) [PMID 27499296]; COMTD1 (BioGRID) [PMID 27499296]; COQ3 (BioGRID) [PMID 27499296]; COQ4 (BioGRID) [PMID 27499296]; COQ5 (BioGRID) [PMID 27499296]; COQ6 (BioGRID) [PMID 27499296].
COQ9 interacts with COQ7 (BioGRID) [PMID 27499296]; COQ8A (IntAct/BioGRID) [PMID 27499296, 32296183]; COQ8B (BioGRID) [PMID 27499296]; COX11 (BioGRID) [PMID 27499296]; COX15 (BioGRID) [PMID 27499296]; COX19 (BioGRID) [PMID 27499296]; COX20 (BioGRID) [PMID 27499296]; COX5A (BioGRID) [PMID 27499296]; COX6A1 (BioGRID) [PMID 27499296]; COX6C (BioGRID) [PMID 27499296]; COX7A2 (BioGRID) [PMID 27499296]; CPT1A (BioGRID) [PMID 27499296]; CPT2 (BioGRID) [PMID 27499296]; CTSA (BioGRID) [PMID 32296183]; CTXN3 (IntAct/BioGRID) [PMID 32296183]; CYB561D2 (IntAct/BioGRID) [PMID 32296183]; CYB5B (BioGRID) [PMID 27499296]; CYB5R1 (BioGRID) [PMID 27499296]; CYB5R3 (BioGRID) [PMID 27499296]; CYBC1 (IntAct/BioGRID) [PMID 32296183]; DCAKD (BioGRID) [PMID 27499296]; DHCR24 (BioGRID) [PMID 27499296]; DHRS7B (BioGRID) [PMID 27499296]; DNAJC19 (BioGRID) [PMID 27499296]; ECH1 (BioGRID) [PMID 27499296].
COQ9 interacts with ECI2 (BioGRID) [PMID 27499296]; EHHADH (IntAct/BioGRID) [PMID 32296183]; EMC2 (BioGRID) [PMID 27499296]; ERAL1 (BioGRID) [PMID 27499296]; ETFDH (BioGRID) [PMID 27499296]; FECH (BioGRID) [PMID 27499296]; FIS1 (BioGRID) [PMID 27499296]; FKBP8 (BioGRID) [PMID 27499296]; FUNDC2 (BioGRID) [PMID 27499296]; GALNT2 (IntAct/BioGRID) [PMID 32296183]; GLRX5 (BioGRID) [PMID 27499296]; GLS (BioGRID) [PMID 27499296]; GNG5 (BioGRID) [PMID 27499296]; GOLPH3 (BioGRID) [PMID 27499296]; GSTK1 (BioGRID) [PMID 27499296]; HCCS (BioGRID) [PMID 27499296]; HEBP1 (BioGRID) [PMID 27499296]; HINT3 (BioGRID) [PMID 27499296]; HK2 (BioGRID) [PMID 27499296]; HMOX1 (IntAct/BioGRID) [PMID 32296183]; HSDL1 (BioGRID) [PMID 27499296]; HSDL2 (BioGRID) [PMID 27499296]; HTATIP2 (BioGRID) [PMID 27499296]; IDE (BioGRID) [PMID 27499296]; KIR2DL3 (IntAct/BioGRID) [PMID 32296183].
COQ9 interacts with L2HGDH (BioGRID) [PMID 27499296]; LETM1 (BioGRID) [PMID 27499296]; LYRM7 (BioGRID) [PMID 27499296]; MAIP1 (BioGRID) [PMID 27499296]; MAOA (BioGRID) [PMID 27499296]; MAVS (BioGRID) [PMID 27499296]; MCUR1 (BioGRID) [PMID 32877691]; MGLL (IntAct/BioGRID) [PMID 32296183]; MGST1 (BioGRID) [PMID 27499296]; MICU1 (BioGRID) [PMID 27499296]; MOV10 (BioGRID) [PMID 22658674]; MPC2 (BioGRID) [PMID 27499296]; MRPL46 (BioGRID) [PMID 27499296]; MTCH2 (BioGRID) [PMID 27499296]; MTX1 (BioGRID) [PMID 27499296]; NCEH1 (BioGRID) [PMID 27499296]; NDUFA13 (BioGRID) [PMID 27499296]; NDUFA5 (BioGRID) [PMID 27499296]; NDUFA8 (BioGRID) [PMID 27499296]; NDUFAF2 (BioGRID) [PMID 27499296]; NDUFAF3 (BioGRID) [PMID 27499296]; NDUFAF4 (BioGRID) [PMID 27499296]; NDUFB1 (BioGRID) [PMID 27499296]; NDUFS1 (BioGRID) [PMID 27499296]; NDUFS2 (BioGRID) [PMID 27499296].
COQ9 interacts with NDUFS3 (BioGRID) [PMID 27499296]; NDUFS7 (BioGRID) [PMID 27499296]; NDUFS8 (BioGRID) [PMID 27499296]; NFS1 (BioGRID) [PMID 27499296]; NIPSNAP1 (BioGRID) [PMID 27499296]; NIPSNAP2 (BioGRID) [PMID 27499296]; NNT (BioGRID) [PMID 27499296]; NT5DC2 (BioGRID) [PMID 27499296]; NTNG1 (BioGRID) [PMID 33961781]; OPA1 (BioGRID) [PMID 27499296]; ORMDL1 (IntAct/BioGRID) [PMID 32296183]; OXA1L (BioGRID) [PMID 27499296]; PAM16 (BioGRID) [PMID 27499296]; PEX11B (BioGRID) [PMID 27499296]; PLSCR2 (IntAct/BioGRID) [PMID 32296183]; PMPCA (BioGRID) [PMID 27499296]; PMPCB (BioGRID) [PMID 27499296]; POLDIP2 (BioGRID) [PMID 27499296]; PPM1K (BioGRID) [PMID 27499296]; PPOX (BioGRID) [PMID 27499296]; PRELID1 (BioGRID) [PMID 27499296]; PRORP (BioGRID) [PMID 27499296]; PRXL2A (BioGRID) [PMID 27499296]; PTGES2 (BioGRID) [PMID 27499296]; PTPMT1 (BioGRID) [PMID 27499296].
COQ9 interacts with PTRH2 (BioGRID) [PMID 27499296]; RAB24 (BioGRID) [PMID 27499296]; RAB32 (BioGRID) [PMID 27499296]; RAB35 (BioGRID) [PMID 27499296]; RAB5IF (BioGRID) [PMID 27499296]; RDH11 (BioGRID) [PMID 27499296]; RDH13 (BioGRID) [PMID 27499296]; RDH14 (BioGRID) [PMID 27499296]; RHOT1 (BioGRID) [PMID 27499296]; RHOT2 (BioGRID) [PMID 27499296]; ROMO1 (BioGRID) [PMID 27499296]; RPL35A (BioGRID) [PMID 33961781]; RTN4IP1 (BioGRID) [PMID 27499296]; SCARF1 (IntAct/BioGRID) [PMID 32296183]; SCCPDH (BioGRID) [PMID 27499296]; SCO2 (BioGRID) [PMID 27499296]; SDHB (BioGRID) [PMID 27499296]; SDHD (BioGRID) [PMID 27499296]; SDR39U1 (BioGRID) [PMID 27499296]; SFXN1 (BioGRID) [PMID 27499296]; SFXN4 (BioGRID) [PMID 27499296]; SLC13A1 (BioGRID) [PMID 18407958]; SLC16A1 (BioGRID) [PMID 27499296]; SLC25A1 (BioGRID) [PMID 27499296]; SLC25A10 (BioGRID) [PMID 27499296].
COQ9 interacts with SLC25A11 (BioGRID) [PMID 27499296]; SLC25A24 (BioGRID) [PMID 27499296]; SLC25A3 (BioGRID) [PMID 27499296]; SLC25A4 (BioGRID) [PMID 27499296]; SLC25A6 (BioGRID) [PMID 27499296]; SNAP29 (BioGRID) [PMID 27499296]; SPART (BioGRID) [PMID 27499296]; SPG11 (IntAct); SQOR (BioGRID) [PMID 27499296]; STOML2 (BioGRID) [PMID 27499296]; STX3 (IntAct/BioGRID) [PMID 32296183]; SUCLA2 (BioGRID) [PMID 27499296]; SYNJ2BP (BioGRID) [PMID 27499296]; TAMM41 (BioGRID) [PMID 27499296]; TARS2 (BioGRID) [PMID 27499296]; TBRG4 (BioGRID) [PMID 27499296]; TEX264 (IntAct/BioGRID) [PMID 32296183]; THEM5 (BioGRID) [PMID 33961781]; TIMM21 (BioGRID) [PMID 27499296]; TIMM23 (BioGRID) [PMID 27499296]; TIMM44 (BioGRID) [PMID 27499296]; TIMM50 (BioGRID) [PMID 27499296]; TIMMDC1 (BioGRID) [PMID 27499296]; TMEM11 (BioGRID) [PMID 27499296]; TMEM14C (IntAct/BioGRID) [PMID 32296183].
COQ9 interacts with TMEM205 (BioGRID) [PMID 27499296]; TMEM65 (BioGRID) [PMID 27499296]; TMEM70 (BioGRID) [PMID 27499296]; TMEM79 (IntAct/BioGRID) [PMID 32296183]; TMEM86A (IntAct/BioGRID) [PMID 32296183]; TNFRSF10C (IntAct/BioGRID) [PMID 32296183]; TOMM22 (BioGRID) [PMID 27499296]; TOMM40 (BioGRID) [PMID 27499296]; TP53 (BioGRID) [PMID 32807901]; TRAF3IP3 (IntAct/BioGRID) [PMID 32296183]; TRIAP1 (BioGRID) [PMID 27499296]; TRIM67 (BioGRID) [PMID 36215168]; TSPAN33 (IntAct/BioGRID) [PMID 32296183]; TUBA8 (BioGRID) [PMID 32296183]; UQCRC2 (BioGRID) [PMID 27499296]; VSTM1 (IntAct/BioGRID) [PMID 32296183]; WFDC2 (IntAct/BioGRID) [PMID 32296183]; YARS2 (BioGRID) [PMID 33961781]; YWHAE (BioGRID) [PMID 31536960].
COQ9 is affected by FAD(3-) (IntAct) [PMID 14681455]; iron cation (IntAct) [PMID 14681455].
COQ9 is in a complex with COQ3 (IntAct) [PMID 14681455]; COQ4 (IntAct) [PMID 14681455]; COQ5 (IntAct) [PMID 14681455]; COQ6 (IntAct) [PMID 14681455]; COQ7 (IntAct) [PMID 14681455].